Organism: Homo sapiens
Source: Human Phenotype Ontology gene annotations

Genes with this phenotype in their diseases (2):
- LMNA (lamin A/C): Restrictive dermopathy (ORPHA:1662, very frequent)
- ZMPSTE24 (zinc metallopeptidase STE24): Restrictive dermopathy (ORPHA:1662, very frequent); restrictive dermopathy 1 (OMIM:275210)

Phenotype: Increased anterioposterior diameter of thorax
Identifier: HP:0005253
Synonyms: Increased anterioposterior diameter of chest
Parent terms: is a Enlarged thorax
